ABC transporter type 1, transmembrane domain
Saccharomyces cerevisiae, YeastEnrichr library InterPro Domains 2019

Set type: genes whose proteins contain a domain or belong to a family

Genes (12):
- PXA2 (ATP-binding cassette long-chain fatty acid transporter PXA2)
- PXA1 (ATP-binding cassette long-chain fatty acid transporter PXA1)
- ATM1 (ATP-binding cassette Fe/S cluster precursor transporter ATM1)
- NFT1 (putative multidrug transporter NFT1)
- MDL1 (ATP-binding cassette permease MDL1)
- YBT1 (bile acid-transporting ATPase YBT1)
- MDL2 (ATP-binding cassette permease MDL2)
- STE6 (ATP-binding cassette a-factor transporter STE6)
- YCF1 (ATP-binding cassette glutathione S-conjugate transporter YCF1)
- BPT1 (ATP-binding cassette bilirubin transporter BPT1)
- YOR1 (ATP-binding cassette transporter YOR1)
- VMR1 (putative ATP-binding cassette multidrug transporter VMR1)
